Organism: Mus musculus
Source: miEAA, NPInter mature

microRNAs (14):
mmu-miR-153-3p, mmu-miR-155-5p, mmu-miR-1983, mmu-miR-1a-3p, mmu-miR-206-3p, mmu-miR-27b-3p, mmu-miR-377-3p, mmu-miR-412-3p, mmu-miR-448-3p, mmu-miR-669h-3p, mmu-miR-669i, mmu-miR-669j, mmu-miR-669k-3p, mmu-miR-879-3p

microRNA set: Yod1
